Organism: Aspergillus nidulans FGSC A4
Source: Gene Ontology annotations
Aspect: molecular function
Evidence codes: IBA biological aspect of ancestor; IEA electronic annotation

Genes annotated directly: enables, IBA; IEA (5):
- ANIA_00526
- ANIA_04070 (uncharacterized protein)
- ANIA_07893
- ANIA_02390
- ANIA_10026 (putative oxidoreductase, 2OG-Fe(II) oxygenase family)

Genes annotated directly: enables, IEA (14):
alkB, ANIA_00051, ANIA_00077, ANIA_00881, ANIA_02527, ANIA_02668, ANIA_03672, ANIA_03951, ANIA_05542, ANIA_06424, ANIA_07554, ANIA_07782, ANIA_07953, ANIA_10323

Genes annotated directly: enables, IBA (17):
ANIA_00215, ANIA_00888, ANIA_01676, ANIA_02198, ANIA_02200, ANIA_02655, ANIA_02851, ANIA_02960, ANIA_03570, ANIA_04108, ANIA_04111, ANIA_06484, ANIA_06739, ANIA_08579, ANIA_10542, ANIA_11090, hxnY

Shown not to apply (1):
- ANIA_04986 (uncharacterized protein): enables, IBA

Further genes annotated to more specific terms (9):
- ANIA_10081
- aof2 (putative lysine-specific histone demethylase Aof2)
- ANIA_10527
- ANIA_07568 (putative Gamma-butyrobetaine hydroxylase subfamily)
- ANIA_04620 (uncharacterized protein)
- ANIA_06051
- ANIA_08211 (putative PHD transcription factor (Rum1))
- jhd1
- ANIA_01060 (protein kdmA)

GO term: 2-oxoglutarate-dependent dioxygenase activity
Catalysis of the reaction: A + 2-oxoglutarate + O2 = B + succinate + CO2. This is an oxidation-reduction (redox) reaction in which hydrogen or electrons are transferred from 2-oxoglutarate and one other donor, and one atom of oxygen is incorporated into each donor.
Identifier: GO:0016706
Synonyms: 2-oxoglutarate dioxygenase activity; oxidoreductase activity, acting on paired donors, with incorporation or reduction of molecular oxygen, 2-oxoglutarate as one donor, and incorporation of one atom each of oxygen into both donors
Parent terms: is a oxidoreductase activity, acting on paired donors, with incorporation or reduction of molecular oxygen; is a dioxygenase activity
Child terms with annotated genes: gamma-butyrobetaine dioxygenase activity (2); peptidyl-proline dioxygenase activity (1); histone H3K4me/H3K4me2/H3K4me3 demethylase activity (1); oxidative RNA demethylase activity (1); broad specificity oxidative DNA demethylase activity (2); phytanoyl-CoA dioxygenase activity (1); trimethyllysine dioxygenase activity (1); histone H3K36 demethylase activity (2); alpha-ketoglutarate-dependent xanthine dioxygenase activity (1); histone H3K9me/H3K9me2 demethylase activity (1); histone H3K9me2/H3K9me3 demethylase activity (1)
